microRNA set: A730017L22Rik
Species: Mus musculus
Database: miEAA, NPInter mature

microRNAs (3):
mmu-miR-151-3p, mmu-miR-28a-5p, mmu-miR-449a-5p
